Gene set: GPN3
Species: Homo sapiens
Database: Enrichr library huMAP
Set type: proteins that physically interact with the named protein or belong to its complex
Resource: http://proteincomplexes.org/

Genes (11):
- POLR3D (RNA polymerase III subunit D)
- POLR3K (RNA polymerase III subunit K)
- POLR3B (RNA polymerase III subunit B)
- RPAP2 (RNA polymerase II associated protein 2)
- POLR2E (RNA polymerase II, I and III subunit E)
- POLR1C (RNA polymerase I and III subunit C)
- POLR2F (RNA polymerase II, I and III subunit F)
- GPN1 (GPN-loop GTPase 1)
- POLR2G (RNA polymerase II subunit G)
- POLR3H (RNA polymerase III subunit H)
- POLR2I (RNA polymerase II subunit I)
